Organism: Homo sapiens
Source: GeneSigDB
Tissue: Lymphoma
Study organism: Human
Platform: affy_U133Plus2
Source paper: PMID 17284527, TableS41

Genes (186):
PRKACB PRKCQ KIF1B ANAPC16 RP11-5N23.2 MBNL1 ARHGAP15 PAX8 CCND3 LRRC4 MFN1 SLAIN2 NAGA TJP2 ADD3 ZFP36L2 SBDS NUTM1 RELCH COQ7 CSRP1 GSDMB OFD1 TBX19 TASOR2
RNPC3 ZNF407 DMWD RP11-2A4.3 MCUB BATF3 OXER1 RUFY1 NANS SPIN2A AC104698.1 PPP2R5C CYTIP LMNA IGF2BP3 SMCHD1 AGPAT5 SESN3 CYSRT1 PRR35 MCUR1 RICTOR ATP2A3 GLMN POM121L12
WDFY3 PHF20L1 GATA1 WHAMM GNG2 ARF1 UTP3 NFATC3 DAP BCORL1 TTC39C CD69 BPNT2 PPWD1 KANK2 TMEM120B TGM6 RPL22 AL139022.1 CCR6 DUSP16 IPCEF1 ZSCAN30 USP9X EMC7
PIK3IP1 ITK RAB35 DGKA KLK4 CTA-282F2.3 PNISR IL24 TMED9 KLF12 SLC38A1 RP11-796E2.4 HECA CERCAM ARID1B SEPTIN1 UTS2R ADD2 CNOT6L GVINP1 EMB LINS1 PRELP LKAAEAR1 LCK
PPP1R2 NR1D2 TMEM80 ABLIM1 PPM1F NSUN6 KMT2E TAPT1 TLX1NB AC026703.1 IL16 AC104667.3 EVI2A FYN BTG1 CRNDE AC021593.1 SCML4 SNORD58A CD52 GJD2 SEPTIN8 TBC1D16 AC124303.3 PABPC1
TMEM131L MADCAM1 FNIP1 LNPEP RP11-705C15.3 BACH2 RHOD RBM39 PDCD4 LTB SLC39A13 RNF44 RP11-700H6.1 RPS6KC1 HIVEP2 CDH22 DEF6 MS4A1 KPNA5 CGGBP1 ATM FOXP1 MGST3 IFI27L1 ANXA5
ZNF674 BTAF1 TMEM105 BCKDK ZMYM5 G6PC3 ADORA2B SNORA21 RP11-701H24.2 PDPK1 PSIP1 THAP8 WAC SENP6 CDS1 Z82188.1 AC003029.1 FCMR FUBP1 AFF3 TBC1D8 DNPEP UBL4B CD28 U6
SMARCC1 ARHGEF6 SLC35F6 ATG13 SELL SEC61A1 OR7E104P TTC8 MBD1 USP47 PRPH

Signature: Lypmhoma_Leval07_241genes
Table S4. Comparison of the gene-expression profile of 15 PTCL-u samples (6 CD30+ and 9 CD30?) according to the CD30+ versus CD30? distinction 
